Organism: Homo sapiens
Source: Rat Genome Database disease ontology annotations
Evidence codes: IAGP association of genotype and phenotype

Genes annotated directly (1):
- LSM11 (LSM11, U7 small nuclear RNA associated): IAGP from ClinVar; IAGP from OMIM

Disease: Aicardi-Goutieres syndrome 8
A Aicardi-Goutieres syndrome characterized by severe developmental delay and progressive neurologic deterioration ending in premature death and that has material basis in homozygous or compound heterozygous mutation in the LSM11 gene on chromosome 5q33.3.
Identifier: DOID:0061362
Synonyms: AGS8; LSM11-related condition
Parent terms: is a Aicardi-Goutieres syndrome; is a autosomal recessive disease
